Organism: Homo sapiens
Source: miEAA, miRTarBase mature

microRNAs (7):
- hsa-miR-106b-3p
- hsa-miR-1228-3p
- hsa-miR-1972
- hsa-miR-335-5p
- hsa-miR-4650-5p
- hsa-miR-510-5p
- hsa-miR-8485

microRNA set: ZBTB7C
